Organism: Caenorhabditis elegans
Source: Alliance of Genome Resources disease annotations
Evidence codes: IEA electronic annotation

Associated genes (1):
- mtcu-2 (Protein MTO1 homolog, mitochondrial): implicated via orthology, IEA based on MTO1 (Hsa)

Disease: combined oxidative phosphorylation deficiency 10
A combined oxidative phosphorylation deficiency characterized by hypertrophic cardiomyopathy and lactic acidosis that has material basis in homozygous or compound heterozygous mutation in the MTO1 gene on chromosome 6q13.
Identifier: DOID:0111480
Synonyms: COXPD10; infantile hypertrophic mitochondrial cardiomyopathy, and lactic acidosis; mitochondrial hypertrophic cardiomyopathy with lactic acidosis due to MTO1 deficiency; MTO1-RELATED CONDITION
Parent terms: is a autosomal recessive disease; is a combined oxidative phosphorylation deficiency
